# anion channel activity

Organism: Homo sapiens
Source: miEAA, miRPathDB GO Molecular function mature

microRNAs (4):
hsa-miR-26a-1-3p, hsa-miR-4776-5p, hsa-miR-6731-3p, hsa-miR-26a-2-3p
